Organism: Mus musculus
Source: miEAA, NPInter mature

microRNAs (3):
- mmu-miR-483-3p
- mmu-miR-485-3p
- mmu-miR-1930-5p

microRNA set: Sulf1
